TE4 OESOPHAGUS TenPx33
Homo sapiens, Enrichr library CCLE Proteomics 2020

Set type: proteins with high abundance in a cell line or tissue by mass spectrometry
Resource: https://portals.broadinstitute.org/ccle

Genes (791):
CGB2, INPP5A, CLDN6, RAB14, SLITRK6, SOWAHC, SELENOS, CNTLN, LSM11, LMO7, PODXL2, TRAPPC12, TSPAN3, RTL1, RP2, TWNK, PDF, CDS1, COA1, MTHFD2L, MGAT2, POLM, ZDHHC2, ZNF561, GDE1,
ZNF337, LONP2, MPEG1, MRPS21, SPANXA1, ATP1B1, TASOR, RIN3, CPS1, STRBP, TRIM68, KLHL24, AGR2, SORBS2, RBM47, PABPN1, CHL1, TVP23C, CPD, TMEM208, LYPD1, LRP4, LARGE2, ATF6B, KAT5,
EXT1, EMC10, MYO5C, SLC20A1, PLEK2, VCAN, SMDT1, TASP1, F8, ANKEF1, AP1G1, GPRC5C, TMED3, TRIM27, PTPRB, IKZF2, RABAC1, B4GALT1, OTX1, TMEM106B, MED4, ARF5, PRDM1, CLSTN1, ZFPL1,
AQP3, TRIM16, MIEN1, ABHD13, ANXA9, ST3GAL1, TP53I11, PRSS8, TERF2, EEPD1, ZAP70, IGF2, GOLGA7B, ADGRG1, JOSD1, CFAP45, CEACAM6, GGT1, SERPINB5, SLC12A7, COG2, TRAF4, POLR3A, GYPA, MTCH2,
TMC1, RAB25, RHOB, HERPUD2, SLC30A5, SYVN1, TMEM97, VTI1A, SPNS1, CIRSR, SNPH, TMEM131, COG1, CYB5D2, PURB, FLCN, REEP1, SCFD1, LRP5, PREX2, MUC19, TEAD3, AP1S1, IFT20, LNP,
SUPT6H, GBF1, SPATA2, SLC49A4, SHTN1, FASTKD4, PPP1R15B, PTPRA, LRFN1, CTNNA1, CNIH1, FLVCR1, FAM177A1, SEC16A, UXS1, CTAGE15, RCOR2, LZTS3, MARCHF6, DNAJC10, MANBAL, FGD6, RAB11A, MARK1, MBOAT2,
CLPTM1L, RIT1, DENND6A, ZBTB39, DLG5, GK5, LAMA3, CLN3, BAZ1A, LAMB3, RAB12, DDRGK1, COG3, CLP1, ALDH3A2, PTGS2, SPEG, AUP1, COL6A6, KDF1, FAM174A, GALNT12, DHRS7, DHRS13, PSEN1,
APOC1, PET117, CRLF1, ADGRG2, CDT1, BCAN, PGAP3, CTNND1, IRF6, TGFBR1, SLC39A1, ASTE1, SLC61A1, XTBD1, SLC10A7, HSD17B8, TMEM11, PPP4R1, SMOC2, PAX1, BLTP2, TMEM62, DLG3, HMG20A, VAPA,
LSR, GAL3ST2, PTGES, CAPN6, PLEKHH3, GNA12, HSD17B12, MFSD6, PRSS12, FBXL20, GSTP1, MRPS11, KDM2A, PHLDA2, PHF14, KCNK1, PIK3R6, CHD2, GPAM, RNMT, TSPAN15, ABHD17C, SCD, SCYL3, DHRS1,
FRMD8, DGKK, CYP11A1, MEFV, IDS, PAEP, NUMA1, USP20, ZNF354A, CKMT2, PSEN2, EFEMP1, STIMATE-MUSTN1, YIPF2, PLEKHA6, MTPAP, NIPSNAP1, GZF1, CSNK1A1, RMC1, ITGB7, DCDC1, RAB36, C6orf47, NDST2,
RAB3C, ODR4, CSNK2B, EPHA4, EP300, NUCB1, SACK1F, BRMS1L, SPTBN2, ERBB3, B3GNT2, PPP4C, KRTCAP3, XK, PCF11, MGRN1, MARCHF5, TMPRSS11E, CDH1, ETAA1, SOD3, PEX13, EPHB3, MPDU1, ALKBH5,
BAZ2A, PLA2G12A, TTC17, GPX3, ATP2C1, RAP1GAP, PANK3, MUC5B, ZNF444, SUPT7L, RFT1, SLC4A11, AGA, DRG1, TMC6, SMOC1, SPECC1, GHITM, PKHD1L1, MAN1A2, PAH, MIA3, NOP9, CCNYL1, SPATA20,
STX17, PAPPA, SFT2D3, C7, FURIN, CTNNB1, PCDHGB1, TOP3A, PDSS2, SLC29A3, SLC16A4, SYT7, RASIP1, EFNA1, ACADSB, DOCK6, BMPR1A, VMA22, CDK13, FAAP24, CDC50B, COA5, MON1A, SCARB2, DDX31,
VOPP1, SDC1, TK2, MLYCD, COCH, ATP6AP2, MPRIP, CLDN4, PHF3, PCSK1, SLC48A1, ORMDL2, B4GALT5, RBAK, DHRS7B, HSPD1, PITPNM1, SIK3, RCAN3, REEP5, RBM18, RASEF, SLC25A21, CSNK1G1, ATPAF2,
PEX10, SLC7A5, PHLDA1, SCYL1, CLDND1, ITGA2, STEAP4, ZNF812P, CDSN, BRD1, NKTR, SHMT1, DGCR8, ARVCF, GPR107, PCNX3, AKAP7, PCDH1, RMI1, PXDN, ARL1, TSHZ2, RNF139, SEMA7A, TRAPPC6B,
RAB1B, AP1G2, MB, ARL8A, TRAPPC13, PARD3, AMBRA1, ITPRID2, SH3TC1, PTPRJ, SLC4A4, ITGB6, FBXO28, LRATD2, NUBPL, CGA, MRPS24, SLC37A1, SLC27A2, CHRAC1, TIMP1, CDKN2D, CLINT1, TRAPPC8, EPHA8,
SHANK2, HOXD13, CDK12, ERBB4, ZNF808, ESRP2, TOM1, NUDT19, ABCC3, SNRPB2, SELENOI, TMEM230, GCC2, ULBP1, MMP15, RBMXL2, EARS2, PI4K2A, KIAA1217, ESRP1, VTI1B, CNOT12, SLC25A44, PGM2L1, CENPV,
CDNF, COX4I1, KIAA0586, GOSR1, ZNF638, PATJ, B4GALT4, GALNT6, SLC35A2, STARD3NL, DHX38, LRR1, COX7C, COXFA4, ITPR3, SYBU, RHBDF1, MYOC, HINT3, SLPI, FEZ1, MMADHC, NECTIN4, COQ4, ZC3H18,
RMDN3, MAN1B1, TMEM9, PRRX2, ALX4, CD58, RAB3D, ODC1, SLC12A5, SEMA3F, ADAMTS15, CD55, SUN1, STX5, ATP2A2, CELSR1, KHNYN, ERBB2, RNF121, SMARCD3, ENTPD8, AP1B1, GNG4, ACP2, ZCCHC14,
GATAD1, ANK3, ZSCAN9, RCE1, IGFN1, RBM4, EPHB6, NXT2, NSRP1, TMEM141, LMBRD2, S100A14, SNX33, RAB33B, NCOR1, SNCB, MARVELD2, MRPS5, PRKCH, GOLM1, SLC35C1, PGBD3, MARVELD3, MMP10, TM9SF3,
ATP8B3, ID1, RNASEH1, MARK2, ACBD5, INHBA, DSG2, UNKL, UPK3BL1, TSPAN8, CLSTN3, TSPAN13, TNFAIP1, VEGFC, SPINT1, GAN, TM9SF4, CRB2, ZNF697, MERTK, FPGT, NIPA2, AP1M2, P2RY2, TRIP4,
SACK1G, RCN2, CTNNA2, CDYL2, DERL1, ADCY5, CGN, CDH5, KATNIP, STRA6, RHBDD3, PPP4R3B, USP3, COG7, AFG3L2, FER1L5, PPL, CLK1, OCIAD2, STRN3, EPN3, CLPX, BMAL1, ERCC6, WFDC2,
SREBF1, SMPD4, CD86, LMTK2, SBF1, ABLIM1, FHIP1A, NOTCH3, HOMEZ, CSNK2A1, DOLK, TSKU, SDHAF2, S100A5, SPG7, MR1, RUFY2, ARID4B, LRRC17, SPAG1, FAM8A1, LCLAT1, RAB11FIP3, CFH, PLEKHA1,
VANGL2, LRIG1, DMAC2L, TP53BP1, EAPP, ZNF624, ECHS1, SYNJ2BP, RRN3, PLD6, CEACAM5, B4GALT3, DPY19L1, PLA2G12B, PICK1, DAAM1, GOLM2, EMC6, ZNF280D, ST14, TYSND1, PTPRE, YIPF6, BASP1, LYRM1,
PET100, ACVR1B, LTBP3, KDM2B, PHF12, TMEM87A, LRG1, ZNF710, ACBD3, PRDM11, RALA, GCC1, MRRF, ZDHHC6, XPNPEP3, PTPRF, POLDIP2, WWP2, COMTD1, TMEM134, OLFML2B, CD46, CCAR1, RAB19, TNFSF9,
EBAG9, ZBTB9, SLC12A6, GRB7, XRN2, ZNF316, TLCD1, SMPDL3B, TMEM205, ARRDC3, HID1, AREG, CHCHD1, GOPC, PPP1R15A, GOLGA1, ZDHHC20, SNAP25, RALGAPA1, ZNF518A, MPPE1, SGMS1, CTAGE1, MISP, PRDX5,
WFS1, PDE8A, LAMC2, PEX11G, NALCN, REXO1, ST8SIA4, NBEAL1, ZNF672, ATP2A1, NFATC4, ZMYM2, CREB3L1, ANKRD22, BCL2L2, VANGL1, CDCP1, UBXN11, PCLO, KMT5B, EXT2, ATP2B1, SLC3A2, EEIG2, AKAP10,
ACTL8, CGRRF1, SPPL2A, AGPS, YES1, SLC38A7, SLC44A2, AKR1C1, WWP1, UFSP2, PLEKHA3, PEX16, MIA2, RHOD, LYPD3, PASD1, TMEM268, CD276, SPRYD4, SLC45A4, FUT3, PTGFRN, PTPMT1, CIB1, SPP1,
PTPN3, PACSIN3, RABGAP1, TJP1, ULBP2, MICALL2, RUSF1, SLTM, TMTC2, SLC6A9, SCNN1A, HERPUD1, PLEKHB1, HAX1, LAPTM4A, PERP, GOSR2, MAIP1, POLR3B, COBL, LLGL1, PAFAH2, RTKN, LYPLAL1, FAM219A,
ZNF12, RALB, HACD3, AKAP17A, CRACR2B, CGNL1, ZDHHC4, MBTPS1, TRIM71, COX7A2, COX6A1, INTS5, GCNT3, SLC35B3, NKIRAS2, POC1B, UBL3, TTC19, CPE, SP140, VPS37C, SHMT2, POLR3E, STC1, ST3GAL2,
CST3, ELL2, RGS3, BCLAF3, COG8, TM9SF2, PLPP2, LPCAT1, MIDN, STC2, CLPTM1, LTBP1, RAB6A, CRPPA, SLC7A6, AKAP13, CALHM5, RAB11B, TMED4, PRORP, DKK1, KIF16B, HSCB, UBXN4, JCAD,
RDH11, PAX9, L1RE1, TNFRSF11B, MTHFSD, CDC42BPG, RAI1, STARD3, MICU2, ABHD4, CYP4X1, TMEM200A, CHLSN, RBL2, ZNF770, NPTN
